AT5G23930 (part 1 of 2)
Arabidopsis thaliana, AGRIS AtRegNet

DAP-seq targets, PMID 27203113 (4461):
4CL1, 4CL8, 5PTase12, AACT1, AAE14, AAE5, AAE7, AAP2, AAP3, AAT, ABA1, ABAP1, ABCA2, ABCA4, ABCB20, ABCB28, ABCB29, ABCC10, ABCC12, ABCC14, ABCC4, ABCD2, ABCG12, ABCG16, ABCG19,
ABCG21, ABCG22, ABCG25, ABCG26, ABCG31, ABCG32, ABCG33, ABCG39, ABCG40, ABCG7, ABF1, ABF3, ABF4, ABI4, ABI5, ABO5, ABR1, ABS2, ACA.l, ACA11, ACBP2, ACC1, ACD1, ACD11, ACI1,
ACP4, ACS6, ACYB-2, ADC1, ADC2, ADF5, ADK1, ADS1, ADSS, ADT4, ADT5, ADT6, AE7, AFH1, AFH14, AFP1, AFR, AGC1.7, AGF2, AGL39, AGL43, AGL71, AGL93, AGO10, AGO2,
AGO3, AGO5, AGO9, AGP1, AGP10, AGP11, AGP12, AGP13, AGP16, AGP2, AGP20, AGP21, AGP23, AGP6, AHG2, AHL1, AHL18, AHL19, AHL20, AHL22, AIF1, AIL5, AILP1, AIP2, AIRP1,
AIRP2, AK-HSDH II, AK-LYS1, AKINBETA1, AKN2, AKR4C11, AKRP, AL2, ALATS, ALIS1, ALN, ALS3, AMK2, AMP1, AMT1;1, AMT1;2, AMT1;3, AMT1;4, AMT2, AN, AN3, ANNAT3, ANT, ANT1, AOC4,
AOX1A, AP2, APC1, APC6, APD1, APE1, APE2, APG1, APK2A, APL, APRR2, APS1, APTX, APY1, AQI, AR401, ARA12, ARAC5, ARAD1, ARC5, ARC6, ARF10, ARF16, ARGAH2, ARI5,
ARI6, ARI8, ARIA, ARL, ARO2, ARO3, ARO4, ARP6, ARR3, AS2, ASA1, ASA2, ASB1, ASE3, ASG1, ASG3, ASHR2, ASIL2, ASL15, ASN1, ASN3, AT-HF, AT-HSFB2B, AT-IE, At17.1,
AT1G01180, AT1G01300, AT1G01310, AT1G01453, AT1G01490, AT1G01500, AT1G01540, AT1G01660, AT1G01770, AT1G01910, AT1G01930, AT1G01980, AT1G01990, AT1G02060, AT1G02074, AT1G02080, AT1G02110, AT1G02190, AT1G02360, AT1G02370, AT1G02391, AT1G02405, AT1G02460, AT1G02550, AT1G02650,
AT1G02660, AT1G02681, AT1G02700, AT1G02710, AT1G02810, AT1G02816, AT1G02890, AT1G02960, AT1G02965, AT1G03050, AT1G03140, AT1G03180, AT1G03220, AT1G03250, AT1G03260, AT1G03280, AT1G03320, AT1G03440, AT1G03730, AT1G03740, AT1G03990, AT1G04000, AT1G04090, AT1G04140, AT1G04330,
AT1G04360, AT1G04445, AT1G04570, AT1G04670, AT1G04770, AT1G04778, AT1G04800, AT1G04810, AT1G04930, AT1G05020, AT1G05070, AT1G05135, AT1G05270, AT1G05291, AT1G05370, AT1G05577, AT1G05790, AT1G06000, AT1G06002, AT1G06330, AT1G06370, AT1G06475, AT1G06540, AT1G06690, AT1G06720,
AT1G06750, AT1G06760, AT1G06840, AT1G06880, AT1G06930, AT1G06980, AT1G07120, AT1G07135, AT1G07200, AT1G07280, AT1G07500, AT1G07660, AT1G07710, AT1G07728, AT1G07730, AT1G07830, AT1G08050, AT1G08170, AT1G08210, AT1G08280, AT1G08315, AT1G08340, AT1G08390, AT1G08735, AT1G08800,
AT1G09010, AT1G09160, AT1G09176, AT1G09250, AT1G09310, AT1G09320, AT1G09400, AT1G09520, AT1G09740, AT1G09890, AT1G10020, AT1G10140, AT1G10300, AT1G10310, AT1G10350, AT1G10640, AT1G10770, AT1G10990, AT1G11040, AT1G11070, AT1G11210, AT1G11220, AT1G11230, AT1G11265, AT1G11330,
AT1G11410, AT1G11480, AT1G11540, AT1G11655, AT1G11700, AT1G11740, AT1G11850, AT1G11930, AT1G12030, AT1G12064, AT1G12160, AT1G12180, AT1G12250, AT1G12320, AT1G12330, AT1G12380, AT1G12500, AT1G12570, AT1G12630, AT1G12800, AT1G13360, AT1G13380, AT1G13390, AT1G13609, AT1G13610,
AT1G13670, AT1G13820, AT1G13930, AT1G13990, AT1G14020, AT1G14200, AT1G14230, AT1G14330, AT1G14490, AT1G14570, AT1G14590, AT1G14686, AT1G14730, AT1G14780, AT1G14810, AT1G14890, AT1G14930, AT1G15125, AT1G15140, AT1G15160, AT1G15165, AT1G15180, AT1G15230, AT1G15370, AT1G15400,
AT1G15450, AT1G15530, AT1G15800, AT1G15830, AT1G15840, AT1G15900, AT1G15920, AT1G16025, AT1G16080, AT1G16220, AT1G16310, AT1G16350, AT1G16500, AT1G16510, AT1G16550, AT1G16850, AT1G16870, AT1G17160, AT1G17430, AT1G17620, AT1G17640, AT1G17744, AT1G17860, AT1G18030, AT1G18280,
AT1G18680, AT1G19010, AT1G19110, AT1G19210, AT1G19230, AT1G19240, AT1G19380, AT1G19480, AT1G19490, AT1G19620, AT1G19715, AT1G19740, AT1G19960, AT1G20030, AT1G20070, AT1G20110, AT1G20290, AT1G20310, AT1G20480, AT1G20530, AT1G20550, AT1G20580, AT1G20740, AT1G20910, AT1G20925,
AT1G20990, AT1G21010, AT1G21020, AT1G21070, AT1G21140, AT1G21326, AT1G21327, AT1G21475, AT1G21500, AT1G21520, AT1G21540, AT1G21580, AT1G21670, AT1G21730, AT1G21920, AT1G22030, AT1G22160, AT1G22190, AT1G22230, AT1G22330, AT1G22350, AT1G22410, AT1G22460, AT1G22540, AT1G22550,
AT1G22600, AT1G22680, AT1G22860, AT1G22882, AT1G22910, AT1G23000, AT1G23037, AT1G23040, AT1G23205, AT1G23350, AT1G23390, AT1G23710, AT1G23790, AT1G24040, AT1G24110, AT1G24290, AT1G24310, AT1G24350, AT1G24430, AT1G24485, AT1G24530, AT1G24570, AT1G24580, AT1G25275, AT1G25370,
AT1G25400, AT1G25422, AT1G25472, AT1G25510, AT1G25530, AT1G26090, AT1G26100, AT1G26400, AT1G26450, AT1G27008, AT1G27040, AT1G27050, AT1G27060, AT1G27090, AT1G27210, AT1G27285, AT1G27590, AT1G27710, AT1G27750, AT1G27752, AT1G27880, AT1G27930, AT1G28140, AT1G28390, AT1G28695,
AT1G29090, AT1G29195, AT1G29270, AT1G29290, AT1G29520, AT1G29680, AT1G29760, AT1G30130, AT1G30150, AT1G30280, AT1G30720, AT1G30730, AT1G30740, AT1G30780, AT1G30800, AT1G30820, AT1G30935, AT1G31100, AT1G31310, AT1G31335, AT1G31410, AT1G31450, AT1G31780, AT1G31835, AT1G31840,
AT1G31920, AT1G31940, AT1G32190, AT1G32290, AT1G32360, AT1G32390, AT1G32420, AT1G32610, AT1G32660, AT1G32740, AT1G32760, AT1G32860, AT1G32890, AT1G33090, AT1G33100, AT1G33110, AT1G33250, AT1G33290, AT1G33330, AT1G33420, AT1G33840, AT1G34040, AT1G34150, AT1G34200, AT1G34315,
AT1G34510, AT1G34630, AT1G35420, AT1G35560, AT1G35780, AT1G35890, AT1G36060, AT1G36150, AT1G36230, AT1G36360, AT1G36395, AT1G36770, AT1G36910, AT1G37190, AT1G37405, AT1G37933, AT1G38131, AT1G40104, AT1G40630, AT1G42500, AT1G43245, AT1G43840, AT1G44191, AT1G44224, AT1G44780,
AT1G44960, AT1G45150, AT1G47271, AT1G47280, AT1G47310, AT1G47650, AT1G47655, AT1G47660, AT1G47860, AT1G47900, AT1G48100, AT1G48200, AT1G48280, AT1G48450, AT1G48570, AT1G48580, AT1G48610, AT1G48650, AT1G48745, AT1G48750, AT1G48770, AT1G48840, AT1G48870, AT1G48960, AT1G49032,
AT1G49170, AT1G49250, AT1G49260, AT1G49490, AT1G49500, AT1G49580, AT1G49640, AT1G49750, AT1G49790, AT1G49840, AT1G49870, AT1G49900, AT1G50040, AT1G50050, AT1G50270, AT1G50450, AT1G50770, AT1G51175, AT1G51310, AT1G51330, AT1G51350, AT1G51370, AT1G51520, AT1G51550, AT1G51580,
AT1G51745, AT1G52087, AT1G52140, AT1G52190, AT1G52320, AT1G52330, AT1G52750, AT1G52770, AT1G52855, AT1G53163, AT1G53233, AT1G53330, AT1G53370, AT1G53610, AT1G53620, AT1G53630, AT1G53633, AT1G53640, AT1G53645, AT1G53780, AT1G53785, AT1G54050, AT1G54200, AT1G54215, AT1G54400,
AT1G54930, AT1G55040, AT1G55160, AT1G55205, AT1G55240, AT1G55450, AT1G55770, AT1G55890, AT1G55950, AT1G56060, AT1G56100, AT1G56130, AT1G56145, AT1G56190, AT1G56210, AT1G56480, AT1G56500, AT1G56540, AT1G57810, AT1G58020, AT1G59740, AT1G59850, AT1G59880, AT1G59910, AT1G60020,
AT1G60060, AT1G60200, AT1G60230, AT1G60290, AT1G60505, AT1G60590, AT1G61080, AT1G61260, AT1G61270, AT1G61353, AT1G61730, AT1G61770, AT1G61850, AT1G61880, AT1G61890, AT1G61920, AT1G62045, AT1G62050, AT1G62240, AT1G62422, AT1G62450, AT1G62500, AT1G62510, AT1G62790, AT1G62840,
AT1G62860, AT1G62970, AT1G62981, AT1G63040, AT1G63470, AT1G63480, AT1G63550, AT1G63570, AT1G63850, AT1G63980, AT1G64050, AT1G64140, AT1G64142, AT1G64180, AT1G64355, AT1G64380, AT1G64450, AT1G64500, AT1G64540, AT1G64618, AT1G64680, AT1G65030, AT1G65070, AT1G65200, AT1G65230,
AT1G65385, AT1G65710, AT1G65760, AT1G65950, AT1G66070, AT1G66130, AT1G66420, AT1G66430, AT1G66480, AT1G66620, AT1G66780, AT1G66820, AT1G66890, AT1G66900, AT1G67035, AT1G67238, AT1G67328, AT1G67430, AT1G67460, AT1G67540, AT1G67570, AT1G67590, AT1G67700, AT1G67860, AT1G67865,
AT1G68110, AT1G68238, AT1G68250, AT1G68430, AT1G68440, AT1G68500, AT1G68552, AT1G68570, AT1G68940, AT1G68945, AT1G69070, AT1G69485, AT1G69587, AT1G69910, AT1G70000, AT1G70220, AT1G70400, AT1G70570, AT1G70620, AT1G70750, AT1G70990, AT1G71020, AT1G71140, AT1G71170, AT1G71180,
AT1G71280, AT1G71370, AT1G71480, AT1G71530, AT1G71690, AT1G71691, AT1G71700, AT1G71850, AT1G71870, AT1G71980, AT1G72010, AT1G72100, AT1G72120, AT1G72131, AT1G72210, AT1G72220, AT1G72340, AT1G72460, AT1G72500, AT1G72530, AT1G72790, AT1G72800, AT1G72810, AT1G73050, AT1G73110,
AT1G73240, AT1G73320, AT1G73430, AT1G73480, AT1G73550, AT1G73560, AT1G73570, AT1G73620, AT1G73710, AT1G73740, AT1G73750, AT1G73810, AT1G73820, AT1G73850, AT1G73875, AT1G73930, AT1G73940, AT1G74240, AT1G74410, AT1G74456, AT1G74470, AT1G74730, AT1G74780, AT1G74940, AT1G75000,
AT1G75050, AT1G75200, AT1G75230, AT1G75260, AT1G75335, AT1G75550, AT1G75610, AT1G75710, AT1G75810, AT1G75960, AT1G76020, AT1G76070, AT1G76210, AT1G76270, AT1G76290, AT1G76370, AT1G76380, AT1G76510, AT1G76580, AT1G76590, AT1G76600, AT1G76610, AT1G76800, AT1G76878, AT1G76880,
AT1G76965, AT1G77090, AT1G77200, AT1G77330, AT1G77370, AT1G77460, AT1G77520, AT1G77530, AT1G77540, AT1G77550, AT1G77730, AT1G77790, AT1G77855, AT1G78020, AT1G78040, AT1G78110, AT1G78210, AT1G78265, AT1G78310, AT1G78400, AT1G78410, AT1G78620, AT1G78720, AT1G78810, AT1G78910,
AT1G78995, AT1G79160, AT1G79245, AT1G79420, AT1G79470, AT1G79520, AT1G79540, AT1G79620, AT1G79630, AT1G79780, AT1G79915, AT1G80030, AT1G80130, AT1G80170, AT1G80180, AT1G80230, AT1G80290, AT1G80325, AT1G80470, AT1G80540, AT1G80580, AT1G80610, AT1G80750, AT1G80800, AT1G80950,
AT1G80990, AT2G01008, AT2G01023, AT2G01080, AT2G01100, AT2G01175, AT2G01275, AT2G01410, AT2G01480, AT2G01920, AT2G02061, AT2G02148, AT2G02370, AT2G02680, AT2G02770, AT2G03010, AT2G03240, AT2G03740, AT2G04090, AT2G04150, AT2G04190, AT2G04378, AT2G05000, AT2G05040, AT2G05280,
AT2G05580, AT2G05680, AT2G05715, AT2G05790, AT2G05810, AT2G05812, AT2G05920, AT2G06000, AT2G06040, AT2G06125, AT2G06670, AT2G07020, AT2G07550, AT2G07660, AT2G07704, AT2G07770, AT2G07806, AT2G08986, AT2G10340, AT2G10965, AT2G11005, AT2G11110, AT2G11340, AT2G11350, AT2G11890,
AT2G11910, AT2G12060, AT2G12462, AT2G12646, AT2G12930, AT2G13050, AT2G13280, AT2G13320, AT2G13363, AT2G13422, AT2G13440, AT2G13550, AT2G13975, AT2G14240, AT2G14550, AT2G14860, AT2G14880, AT2G15017, AT2G15300, AT2G15420, AT2G15440, AT2G15580, AT2G15610, AT2G15630, AT2G15690,
AT2G15760, AT2G15780, AT2G15880, AT2G15980, AT2G16190, AT2G16510, AT2G16710, AT2G17020, AT2G17110, AT2G17350, AT2G17540, AT2G17670, AT2G17920, AT2G18100, AT2G18115, AT2G18210, AT2G18330, AT2G18480, AT2G18620, AT2G18630, AT2G18750, AT2G18820, AT2G19060, AT2G19120, AT2G19180,
AT2G19310, AT2G19410, AT2G19572, AT2G19610, AT2G19660, AT2G19980, AT2G20030, AT2G20050, AT2G20100, AT2G20110, AT2G20330, AT2G20350, AT2G20560, AT2G20620, AT2G20635, AT2G20760, AT2G20780, AT2G20920, AT2G20950, AT2G20993, AT2G21120, AT2G21180, AT2G21190, AT2G21550, AT2G21780,
AT2G22200, AT2G22270, AT2G22360, AT2G22530, AT2G22590, AT2G22600, AT2G22660, AT2G22730, AT2G22900, AT2G23060, AT2G23070, AT2G23100, AT2G23118, AT2G23120, AT2G23390, AT2G23540, AT2G23672, AT2G23690, AT2G23790, AT2G23940, AT2G24040, AT2G24395, AT2G24400, AT2G24420, AT2G24560,
AT2G24580, AT2G24650, AT2G24945, AT2G25130, AT2G25200, AT2G25320, AT2G25450, AT2G25460, AT2G25570, AT2G25625, AT2G25687, AT2G25740, AT2G25760, AT2G25800, AT2G25964, AT2G26135, AT2G26270, AT2G26450, AT2G26520, AT2G26790, AT2G27130, AT2G27180, AT2G27260, AT2G27290, AT2G27310,
AT2G27430, AT2G27560, AT2G27580, AT2G28080, AT2G28200, AT2G28390, AT2G28450, AT2G28480, AT2G28570, AT2G28600, AT2G28780, AT2G28810, AT2G28920, AT2G28980, AT2G29070, AT2G29590, AT2G29660, AT2G29670, AT2G29770, AT2G29800, AT2G29810, AT2G29970, AT2G30160, AT2G30300, AT2G30550,
AT2G30560, AT2G30620, AT2G30780, AT2G31090, AT2G31210, AT2G31240, AT2G31410, AT2G31920, AT2G31945, AT2G31990, AT2G32000, AT2G32150, AT2G32170, AT2G32190, AT2G32200, AT2G32210, AT2G32415, AT2G32600, AT2G32630, AT2G33000, AT2G33250, AT2G33420, AT2G33550, AT2G33680, AT2G33710,
AT2G33830, AT2G33840, AT2G33845, AT2G33847, AT2G33855, AT2G34355, AT2G34360, AT2G34510, AT2G34540, AT2G34585, AT2G34740, AT2G34810, AT2G34970, AT2G35040, AT2G35075, AT2G35180, AT2G35200, AT2G35330, AT2G35345, AT2G35430, AT2G35450, AT2G35540, AT2G35570, AT2G35580, AT2G35637,
AT2G35640, AT2G35880, AT2G35900, AT2G35920, AT2G35945, AT2G36030, AT2G36090, AT2G36130, AT2G36200, AT2G36210, AT2G36220, AT2G36240, AT2G36260, AT2G36320, AT2G36430, AT2G36570, AT2G36670, AT2G36690, AT2G36695, AT2G36700, AT2G36720, AT2G36950, AT2G37000, AT2G37035, AT2G37110,
AT2G37140, AT2G37230, AT2G37310, AT2G37362, AT2G37400, AT2G37530, AT2G37555, AT2G37660, AT2G37670, AT2G37730, AT2G37800, AT2G37830, AT2G37870, AT2G37880, AT2G37930, AT2G37980, AT2G37990, AT2G38070, AT2G38090, AT2G38330, AT2G38370, AT2G38520, AT2G39020, AT2G39210, AT2G39415,
AT2G39520, AT2G39620, AT2G39630, AT2G39870, AT2G40116, AT2G40230, AT2G40240, AT2G40280, AT2G40400, AT2G40420, AT2G40640, AT2G40760, AT2G40765, AT2G41040, AT2G41130, AT2G41225, AT2G41380, AT2G41400, AT2G41705, AT2G41710, AT2G41730, AT2G41750, AT2G41840, AT2G41920, AT2G41960,
AT2G42020, AT2G42040, AT2G42060, AT2G42240, AT2G42290, AT2G42485, AT2G42550, AT2G42650, AT2G42720, AT2G42760, AT2G42770, AT2G42990, AT2G43090, AT2G43140, AT2G43150, AT2G43260, AT2G43310, AT2G43460, AT2G43540, AT2G43610, AT2G43800, AT2G44060, AT2G44195, AT2G44255, AT2G44420,
AT2G44510, AT2G44525, AT2G44630, AT2G44660, AT2G44735, AT2G44850, AT2G44870, AT2G44925, AT2G44940, AT2G45290, AT2G45315, AT2G45460, AT2G45520, AT2G45530, AT2G45540, AT2G45590, AT2G45600, AT2G45620, AT2G45630, AT2G45685, AT2G45750, AT2G45920, AT2G46050, AT2G46160, AT2G46250,
AT2G46300, AT2G46490, AT2G46630, AT2G46900, AT2G46910, AT2G46915, AT2G46930, AT2G47310, AT2G47330, AT2G47370, AT2G47440, AT2G47500, AT2G47530, AT2G47550, AT2G47560, AT2G47680, AT2G47690, AT2G47780, AT2G47870, AT2G47895, AT2G47960, AT2G47970, AT2G48030, AT2G48075, AT2G48080,
AT2G48130, AT2G48160, AT3G01085, AT3G01360, AT3G01380, AT3G01490, AT3G01513, AT3G01516, AT3G01560, AT3G01570, AT3G01630, AT3G01690, AT3G01705, AT3G01730, AT3G01750, AT3G01760, AT3G01800, AT3G01820, AT3G01850, AT3G01870, AT3G01920, AT3G01961, AT3G02030, AT3G02065, AT3G02100,
AT3G02200, AT3G02280, AT3G02420, AT3G02610, AT3G02640, AT3G02710, AT3G02740, AT3G02760, AT3G02790, AT3G02910, AT3G03000, AT3G03130, AT3G03160, AT3G03170, AT3G03180, AT3G03270, AT3G03280, AT3G03440, AT3G03456, AT3G03460, AT3G03550, AT3G03680, AT3G03890, AT3G03920, AT3G03990,
AT3G04050, AT3G04140, AT3G04160, AT3G04210, AT3G04490, AT3G04500, AT3G04550, AT3G04590, AT3G04640, AT3G04715, AT3G04721, AT3G04854, AT3G04890, AT3G04930, AT3G05170, AT3G05220, AT3G05230, AT3G05250, AT3G05260, AT3G05470, AT3G05570, AT3G05625, AT3G05937, AT3G05990, AT3G06000,
AT3G06130, AT3G06390, AT3G06410, AT3G06470, AT3G06630, AT3G06750, AT3G06780, AT3G06880, AT3G06890, AT3G07025, AT3G07090, AT3G07120, AT3G07195, AT3G07290, AT3G07310, AT3G07440, AT3G07540, AT3G07565, AT3G07700, AT3G07910, AT3G08030, AT3G08520, AT3G08530, AT3G08630, AT3G08640,
AT3G08650, AT3G08960, AT3G09000, AT3G09030, AT3G09060, AT3G09160, AT3G09180, AT3G09430, AT3G09540, AT3G09570, AT3G09580, AT3G09590, AT3G09620, AT3G09630, AT3G09890, AT3G09980, AT3G10020, AT3G10040, AT3G10100, AT3G10260, AT3G10300, AT3G10350, AT3G10405, AT3G10470, AT3G10680,
AT3G10720, AT3G10760, AT3G10820, AT3G10845, AT3G10986, AT3G11130, AT3G11150, AT3G11180, AT3G11310, AT3G11420, AT3G11560, AT3G11591, AT3G11640, AT3G11690, AT3G11760, AT3G11810, AT3G11960, AT3G12130, AT3G12260, AT3G12350, AT3G12370, AT3G12440, AT3G12502, AT3G12710, AT3G13030,
AT3G13175, AT3G13225, AT3G13277, AT3G13432, AT3G13670, AT3G13700, AT3G13780, AT3G13800, AT3G13820, AT3G13910, AT3G13965, AT3G13980, AT3G14060, AT3G14067, AT3G14205, AT3G14240, AT3G14480, AT3G14595, AT3G14740, AT3G14760, AT3G15040, AT3G15110, AT3G15115, AT3G15200, AT3G15250,
AT3G15280, AT3G15357, AT3G15470, AT3G15534, AT3G15640, AT3G15780, AT3G16175, AT3G16280, AT3G16300, AT3G16330, AT3G16350, AT3G16510, AT3G16710, AT3G16760, AT3G16851, AT3G16990, AT3G17100, AT3G17110, AT3G17130, AT3G17150, AT3G17460, AT3G17520, AT3G17720, AT3G17830, AT3G17850,
AT3G17890, AT3G17950, AT3G18050, AT3G18060, AT3G18145, AT3G18170, AT3G18190, AT3G18230, AT3G18235, AT3G18310, AT3G18360, AT3G18930, AT3G18950, AT3G19010, AT3G19030, AT3G19035, AT3G19085, AT3G19100, AT3G19120, AT3G19320, AT3G19410, AT3G19430, AT3G19440, AT3G19480, AT3G19508,
AT3G19540, AT3G19620, AT3G19690, AT3G19895, AT3G19920, AT3G20015, AT3G20280, AT3G20395, AT3G20640, AT3G20730, AT3G20975, AT3G20990, AT3G21010, AT3G21040, AT3G21100, AT3G21210, AT3G21215, AT3G21290, AT3G21352, AT3G21690, AT3G21755, AT3G21790, AT3G21900, AT3G22410, AT3G22440,
AT3G22550, AT3G22800, AT3G22810, AT3G22968, AT3G22970, AT3G22980, AT3G23170, AT3G23245, AT3G23330, AT3G23450, AT3G23460, AT3G23600, AT3G23940, AT3G24030, AT3G24040, AT3G24080, AT3G24110, AT3G24130, AT3G24480, AT3G24570, AT3G24600, AT3G24710, AT3G24780, AT3G25030, AT3G25240,
AT3G25430, AT3G25577, AT3G25590, AT3G25600, AT3G25700, AT3G25805, AT3G25840, AT3G25870, AT3G26130, AT3G26510, AT3G26539, AT3G26580, AT3G26590, AT3G26610, AT3G26700, AT3G26720, AT3G26770, AT3G26775, AT3G26950, AT3G27250, AT3G27330, AT3G27416, AT3G27770, AT3G27809, AT3G27865,
AT3G27970, AT3G28200, AT3G28260, AT3G28330, AT3G28500, AT3G28720, AT3G28770, AT3G28950, AT3G29260, AT3G29300, AT3G29310, AT3G29330, AT3G29644, AT3G29776, AT3G30170, AT3G30370, AT3G30380, AT3G30418, AT3G30760, AT3G30763, AT3G33055, AT3G33058, AT3G33081, AT3G33103, AT3G33160,
AT3G33172, AT3G33575, AT3G36659, AT3G41761, AT3G41979, AT3G42660, AT3G42720, AT3G42860, AT3G43110, AT3G43250, AT3G43357, AT3G43360, AT3G43520, AT3G43528, AT3G43583, AT3G43660, AT3G44140, AT3G44150, AT3G44326, AT3G44400, AT3G44430, AT3G44610, AT3G44710, AT3G44840, AT3G44950,
AT3G45020, AT3G45110, AT3G45210, AT3G45230, AT3G45310, AT3G45443, AT3G45490, AT3G45540, AT3G45740, AT3G45770, AT3G45830, AT3G45880, AT3G45965, AT3G46170, AT3G46280, AT3G46600, AT3G46850, AT3G47070, AT3G47320, AT3G47400, AT3G47550, AT3G47670, AT3G47830, AT3G48240, AT3G48425,
AT3G48490, AT3G48510, AT3G48600, AT3G48800, AT3G48860, AT3G48960, AT3G48980, AT3G49060, AT3G49190, AT3G49220, AT3G49370, AT3G49490, AT3G49560, AT3G49640, AT3G49645, AT3G49830, AT3G50030, AT3G50140, AT3G50250, AT3G50390, AT3G50650, AT3G50685, AT3G50790, AT3G50800, AT3G51010,
AT3G51120, AT3G51180, AT3G51290, AT3G51450, AT3G51620, AT3G51720, AT3G51870, AT3G51990, AT3G52105, AT3G52390, AT3G52440, AT3G52470, AT3G52605, AT3G52610, AT3G52760, AT3G52860, AT3G52870, AT3G52960, AT3G53140, AT3G53190, AT3G53380, AT3G53390, AT3G53560, AT3G53580, AT3G53840,
AT3G53890, AT3G53930, AT3G53940, AT3G53960, AT3G53970, AT3G54130, AT3G54240, AT3G54290, AT3G54390, AT3G54510, AT3G54630, AT3G55020, AT3G55350, AT3G55420, AT3G55430, AT3G55580, AT3G55690, AT3G55700, AT3G55780, AT3G55840, AT3G55960, AT3G56140, AT3G56200, AT3G56750, AT3G56770,
AT3G57210, AT3G57310, AT3G57400, AT3G57460, AT3G57490, AT3G57500, AT3G57830, AT3G57980, AT3G58020, AT3G58060, AT3G58140, AT3G58450, AT3G58470, AT3G58560, AT3G58610, AT3G58630, AT3G58660, AT3G58720, AT3G58760, AT3G58795, AT3G59052, AT3G59068, AT3G59300, AT3G59370, AT3G59570,
AT3G59680, AT3G59890, AT3G59980, AT3G60110, AT3G60200, AT3G60238, AT3G60260, AT3G60270, AT3G60320, AT3G60410, AT3G60490, AT3G60680, AT3G60730, AT3G60770, AT3G60780, AT3G60897, AT3G60910, AT3G60980, AT3G61020, AT3G61180, AT3G61290, AT3G61300, AT3G61310, AT3G61420, AT3G61490,
AT3G61550, AT3G61678, AT3G61690, AT3G61790, AT3G61870, AT3G61920, AT3G61950, AT3G62000, AT3G62080, AT3G62140, AT3G62160, AT3G62200, AT3G62310, AT3G62360, AT3G62529, AT3G62570, AT3G62710, AT3G63020, AT3G63070, AT3G63095, AT3G63233, AT3G63390, AT3G63460, AT4G00030, AT4G00238,
AT4G00390, AT4G00590, AT4G00752, AT4G00840, AT4G00890, AT4G00893, AT4G01040, AT4G01110, AT4G01240, AT4G01328, AT4G01410, AT4G01505, AT4G01533, AT4G01590, AT4G01650, AT4G01730, AT4G01990, AT4G02040, AT4G02100, AT4G02340, AT4G02360, AT4G02370, AT4G02425, AT4G02480, AT4G02660,
AT4G02720, AT4G02820, AT4G02940, AT4G03100, AT4G03435, AT4G03505, AT4G03600, AT4G03870, AT4G03890, AT4G04090, AT4G04340, AT4G04925, AT4G05060, AT4G05150, AT4G05400, AT4G05556, AT4G05587, AT4G06500, AT4G06523, AT4G06550, AT4G06571, AT4G06593, AT4G06598, AT4G06599, AT4G06638,
AT4G06642, AT4G06654, AT4G06670, AT4G06684, AT4G06692, AT4G06700, AT4G07454, AT4G07520, AT4G07931, AT4G07950, AT4G07970, AT4G08093, AT4G08430, AT4G08460, AT4G08580, AT4G08600, AT4G08830, AT4G09160, AT4G09170, AT4G09630, AT4G09690, AT4G10170, AT4G10390, AT4G10650, AT4G10730,
AT4G10750, AT4G10790, AT4G10940, AT4G11000, AT4G11040, AT4G11270, AT4G11290, AT4G11320, AT4G11375, AT4G11430, AT4G11790, AT4G11870, AT4G11950, AT4G12050, AT4G12190, AT4G12210, AT4G12240, AT4G12270, AT4G12450, AT4G12520, AT4G12950, AT4G12980, AT4G13010, AT4G13040, AT4G13100,
AT4G13270, AT4G13370, AT4G13505, AT4G13580, AT4G13710, AT4G13720, AT4G13730, AT4G14020, AT4G14100, AT4G14226, AT4G14301, AT4G14315, AT4G14390, AT4G14720, AT4G14740, AT4G14746, AT4G14820, AT4G14970, AT4G15030, AT4G15160, AT4G15260, AT4G15390, AT4G15620, AT4G15630, AT4G15650,
AT4G15750, AT4G15755, AT4G15890, AT4G16070, AT4G16150, AT4G16215, AT4G16260, AT4G16267, AT4G16380, AT4G16410, AT4G16490, AT4G16530, AT4G16563, AT4G16750, AT4G16790, AT4G16900, AT4G16980, AT4G17245, AT4G17310, AT4G17420, AT4G17440, AT4G17560, AT4G17680, AT4G17790, AT4G17800
